TLX2 (T cell leukemia homeobox 2)
Homo sapiens, ChEA3 tissue library, adipose

Content: genes co-expressed with the factor in samples of this tissue

Co-expressed genes (300):
LSP1P2, MASP1, KRT8P14, TMEM35A, AK5, TIMM8AP1, PTGDR2, ATP6V1G2, TEX29, VWDE, BDH2P1, DQX1, SBSN, OLFML3, RP11-824M15.3, ANPEP, SMKR1, LINC02572, VAT1L, ELOVL4, TIPE3, ANKRD2, CHN1, PCOLCE, RASL11B,
GJA3, BEND6, RP11-100G15.7, RP11-483E23.4, SNAI2, PDIA5, STXBP6, DPP4, DIRC1, TOX, TBX1, HS2ST1, FOXL2, GOLM1, TPM4, HS6ST1, CYP19A1, LIPC, EHD3, RPS2P55, GALNT5, PLIN3, HEPH, TSPAN5, ECM1,
RALGPS2, CTHRC1, RPL29P19, RECK, C1QTNF6, FAP, COL7A1, FSCN1, RP5-860F19.8, NT5DC2, CLDN11, WNT16, CCDC136, NXN, TRBV5-8, SH3GL3, CEND1, PRR16, RP11-452G18.2, CHEK1, FBLN5, ARL9, LRATD1, RPSAP54, IKBIP,
UBE2FP1, FKBP10, SPON2, P3H3, KCNK2, HOXC10, MARCKS, CCBE1, FBLN1, LOXL1, HACD4, PCDHGA12, SSX2IP, SLC44A1, ZIC4, AC108463.2, PRSS12, RAB39B, RPL22L1, IGDCC4, SCN8A, SLC35F2, PRTFDC1, C20orf141, IFT80,
BASP1, PTX3, GCNT1, HNRNPA1P59, MINAR1, PCBP3, P4HA2, RP13-254B10.1, LTBP1, ATL1, IL20RB, ZSWIM5P2, CRABP2, RPS2P46, ACTG1, RCN3, ADAMTS14, RAET1K, CLIP3, TMEM263, ADAM10, MSANTD3, GPR161, FKBP11, ARMC9,
USP43, DDOST, DUSP5P1, MTX1LP, MOXD1, CH17-232I21.1, CCDC74A, ULBP1, ADAM19, AC098614.2, APCDD1L, MMP14, PTGFR, OSBPL3, MEIS3, MAGED4B, OPN3, FRMD6, PRSS30P, SCRN1, GLIS3, ADAM33, COL5A1, TUSC3, C14orf132,
TSHZ3, SCARA3, ARMCX2, PXK, RP11-564P9.1, CLEC11A, BTG4, RPL7P46, PHETA2, KDELR2, TENM3, PRKCA, CKAP4, BAG2, TRPV4, HDLBP, TMEM171, LMAN1, LINC03041, GLYATL2, NUCB2, CYP24A1, SHC3, RPS2, CCHCR1,
RP11-83J16.1, QPCT, AC243945.1, P4HB, MRC2, ANKRD34A, IGF2BP2, RP11-318K12.3, KCNS1, COL3A1, NIPSNAP1, MB21D2, GPSM2, KIF3C, GNB3, PCDHGA11, ZFP69B, PCDHGC5, SEC31A, COL6A3, MYOF, GS1-44D20.1, DUX4L47, C12orf75, POPDC1,
NPM1, SOX12, GFPT2, LRRC8E, WNT5B, MBOAT2, RP1-152L7.5, RPSA, CD109, GPRIN1, AMPH, RAB23, TMED3, ALPK2, CLGN, TRBV13, GAL3ST4, RGS7, CCDC74B, HOXC11, RP11-259P15.4, NCS1, CHD3, P3H1, RPL23AP8,
COL5A2, COL6A1, WNT7B, CALU, FGF5, PPM1AP1, STT3A, RPS2P7, MFAP2, PTK7, TMEM26, SEMA7A, SPATC1L, KCTD17, IFI27L2, PDIA3, COPB2, EMILIN1, AC243687.1, RIN1, TNFRSF19, JAM3, PIGK, TWIST2, FHL3,
TPBG, SEC24D, KIAA1549L, PMAIP1, GPX8, TWSG1, SSR3, MAP1A, EVA1A, ADAM9, TUBB3, RAB13, LOX, MYDGF, NUDT11, POPDC3, PDIA6, VDR, DUSP29, RP11-420L9.2, PDGFRA, FN1, CNTN3, VEPH1, IL36R,
RARG, SLC17A9, GLI3, KDELR3, SDC1, BAX, MMP2, ITGA4, SERPINH1, CAPN1, SYNJ2, NFATC4, COL6A2, CNN2, EPHB6, RP11-613M5.2, DIRAS1, AC131263.1, OAT, SPATA20P1, RPS6KA2, OR1Q1, CPNE7, RAB34, FRAS1
